# outer SZ in primary visual cortex

Organism: Homo sapiens
Source: Harmonizome dataset Allen Brain Atlas Prenatal Human Brain Tissue Gene Expression Profiles
Set type: tissue
Association: gene-tissue associations by differential expression of gene across tissues
Measurement: gene expression by microarray

High expression (1045):
HMGA2 H2BC11 TP53 RFFL LRRC37A16P DPY19L1 NEIL3 LINC02901 C7orf33 ZNF732 STAM H4C1 MAP1LC3C CENPN NEUROD4 PECR COA1 ZNF367 ZGRF1 OMP LOC100130285 C9orf57 PLA2G4D OR1D5 PRRC2A
INSYN2B SIT1 ZNF286A CNOT6 RAD18 DMAC2L LOC643085 CHAMP1 CLCN1 CPSF2 EMC6 H2AC11 H2AC8 SNHG5 RAD54B TRIM59 LOC284926 HYMAI CLSPN ZNF426 BCL2L14 SPDYC LOC729603 RETREG3 MAGOHB
NME4 TPRKB TYMSOS SPANXA2-OT1 SNRPD2P1 SPATA25 GPR32 E2F2 ZNF382 RBBP5 FOXM1 NR5A1 CENPH ZNF17 MRPL54 ADGRF4 SORBS3 LOC730098 LOC643441 PBX2 LIN9 BCOR LOC401127 RASGEF1B OTULIN
H2AC13 KRTAP13-2 PLA2G3 PYHIN1 ZNF257 USP30-AS1 RNU12-2P XKR5 LINC01551 SLC1A5 HMGB3P24 H2AC4 MRPL42 LOC100132356 ACAD10 H1-5 ESCO2 FBN2 BTNL8 LOC90246 OR1L3 POC1A UBE2T HES6 ITGAE
CIP2A ACTL6A LOC100129492 SLC13A3 LY6G6D CBX2 PCBP2 ATP6V0A2 ZNF273 PROKR1 SEPHS1P4 SLC5A4 SFT2D3 ATP6V1G3 WHR1B WTAP MGC72080 ATAD5 ANAPC15 UPP2 MPHOSPH9 MRPL11 EEF1DP3 RTKN2 H3C10
ADH4 C19orf48P USP49 ASB11 ABCB4 SNORD22 RAD51AP1 GAS1 NEDD4 WDFY2 SBK2 SMIM20 PTRH2 KIF19 TIMM10B MRPL33 PHLPP1 NFYB LYG1 CDK1 SMURF2 CAPZA3 MCM8 CDCA4 CHMP3
UNC5D TOMM20P4 RPL30 RBMXL2 TMSB15B TEDC2 H3C8 SAPCD2 ZC3H12C ANGPTL1 PABIR2 SREK1 RPEL1 RPS20 GKN2 DCUN1D5 IGFBPL1 FAM111B PPP1R17 CCDC150 FCGBP NAP1L1 PARPBP LRR1 PHLDA1
HSCB DBF4 POLR2J4 C22orf39 FANCI TRIM43 PABPC1L H3C7 H2AC25 SNRPD2 LSP1 ARFGAP1 LOC730183 GSAP TSLIG3B KIF20B ZNF33A ZNF555 CENPK BLOC1S1 ZNF486 MNX1 ENY2 MIS12 SNRPG
NSMCE2 ZDHHC15 CBX3 FAM221A RANBP1 SRSF1 DNA2 PABIR3 MRPL53 PIMREG PCDHB7 CSH2 UHRF1 EP400 HMGN5 PDCL3 NUDT21 CEP44 ARHGEF19 TGIF2 SKA3 SRSF2 KIF18A RALGAPA2 CYB5R4
RBM3 H2AC16 DDIAS ZNF256 ERCC6L XPO4 STK38L FANCF DEPDC1 LEMD1 CDKN3 ZNF232 CKS2 SMUG1 SLC12A3 CENPI GINS2 OR7C2 H2AC21 FBXL3 TBC1D17 LOC342541 SPC24 PCNP RPL3L
CHEK1 LSM5 SKP2 SLCO1B7 BORA TMEM128 USP1 FAM53A H2AB1 E2F3 HMGB3P1 CDC6 MAFA NUF2 TIMM8A ATG12 UBOX5 NCBP1 ATP5MJ LOC81691 SLC25A51 MASTL HMGB3P6 TIFA SGPL1
SRSF3 SFR1 H4C7 ZNF700 SOCS4 MYNN ZNF552 KBTBD2 CNTLN CCNB1IP1 SMC2 HOXC5 H3C2 FUZ SNHG29 ZSCAN10 ORC6 CEP83-DT JUND MIR17HG ITPRID1 BRIP1 POLR1A LOC728673 TICRR
SGO2 PGAP1 CENPE LOC401242 ZNF718 SFXN2 H4C8 ZNF180 ZNF772 TIMM8B CDCA2 MAPKAPK3 XDH ZNF337 HECA BTF3L4 STIL SPC25 FOXN4 MTFR2 TPX2 TOP1P2 PCGF2 RPL10L SPIN4
MIR924HG DXO MTX3 PROSER3 CDT1 CEP55 DEFA4 FAM53B FABP5P3 CRIPT KRTAP19-6 RAB5B CENPQ MPST LINC01089 TMEM256 H2BC3 PREX2 RBBP4 KCNN4 DNAAF2 ACSM3 CENPL SLC71A2 SEPTIN14
SLC26A10P H3C6 LINC00339 UBE2S DOCK2 ZNF491 MDFI CLMB LARP4 KIF11 CENATAC SLC25A31 POLR2H SLC39A11 MYCNOS PKD2 SMC4 RNASE7 CEP85 HFE H2BC4 ZNF451 ATP11B WDHD1 PLAGL1
E2F6 ZNF137P CKS1B SOX9-AS1 CCNE2 HIRIP3 PCLAF IRF2 PIN4 NDUFA6 TGFBR1 GEMIN6 H4C13 RRM2 ZNF695 MCM10 TMA7 SNRPD1 ERLIN1 MIR9-3HG RPL23AP82 ABRAXAS1 APIP ZNF280C ZNF664
ORC1 ZDHHC6 PLVAP LOC649330 CRLF3 LOC727820 SLCO4C1 ZNF572 HMMR DHFR GCFC2 ZNF280D RAB3GAP2 BAZ1A MLLT3 CENPU IPO7 RPS10P7 ECT2 FLJ45513 ZNF321P PCDHGB4 LSM2 LOC645166 NRIP2
DTL WDR76 CNIH4 ELP6 DMRTA1 SLF2 E2F1 LINC00239 RPL17P50 PCBD2 SNRPA GLI1 CCND2 ICE2 CBFB MED28 RBBP8 THUMPD2 CEP128 TONSL PHF19 UTP11 CENPW CDON TNFRSF18
DTYMK MIR9-1HG GEN1 KIRREL2 ZNF320 GINS3 ELP2 CD59 C18orf54 AURKB NCAPD3 EPB41L5 MAD2L1 PDCL KRT16 RAD23B LOC100130357 GALC SLC38A2 UBE2CP4 BMS1P2 HMGB3P27 MRGBP SACK1D CREBZF
SEL1L3 H3C3 H4C9 GK5 MIR1915HG POLE2 UXT TOMM22 ZNF160 ZNF253 CENPA TIPIN ANP32E PLEKHG4 EIF4EBP2 ARHGEF39 LOC399815 PCAT4 CDCA8 SEPHS1 CKS1BP6 SERINC2 COMMD10 RNASEH2B ELAPOR1
H4C14 IQGAP3 C12orf57 IL20RB TP53INP1 GPR108 H2BC15 DEPDC1B DLGAP5 EDN2 CCDC138 CBARP HMGB1 SAXO6 RP2 TOE1 RAD51C LMNB1 OR51I2 KIF4A EIF2D GTSE1 SKIDA1 PLAC1 MMP9
EXOSC8 ARHGAP11A DCLRE1A FABP5 SKA2 PLA2G2C RMDN1 ZNF549 KIF13A RPL13AP5 SEPHS1P1 TXN2 EME1 HAUS6 TIA1 PPIE POLQ RPL13AP6 CLECL1 CHEK2 ABCC5 SLC26A9 CKLF BACH1 RABL3
H2AC15 H4C2 RPL39 FIGNL1 CECR2 SLC25A16 ABHD13 ZNF404 OTOS TRIM13 DEDD TEDC1 BIRC5 SSR2 ZNF28 TCEANC2 ZNF252P-AS1 DPY19L4 CDIN1 SDHAF3 C3orf85 STOM EEF1D MPDU1 MXD3
UBE2C RER1 CHEK2P2 ZSCAN30 ITGA2 GUSB HDAC8 TROAP LRP8 TRAF2 TEAD2 STK17A H2AC17 ACACB TBC1D22A-AS1 ZWINT LDLR KXD1 PET100 CKAP2L UBR7 HIGD2B TEX30 CENPM H2BC12
KNTC1 SPAG5 BBS10 ISLR2 HMGB2 POGLUT1 ZNF416 MMS22L TMEM267 TMEM132B H2AB2 ASPM CKAP2 DLEU2 RAB4A LAPTM4A C19orf53 ABI3 MND1 LOC100131482 ITPRIPL1 HELQ RECQL4 ZKSCAN3 G6PC3
SDCBP ZNF480 H3C4 RPL11 ASF1B SNRPD3 TTC32 LY6G6E VHRT VPS26C TFDP2 XAGE3 ZFP36L1 H4C4 RTP5 BUB1 ITGB3BP TSEN15 LOC131055 KRTAP3-1 FBXO5 LOC653653 GABPB1 KIAA1755 HHLA1
SRBD1 FBXO43 TEX9 FRMD6 HEG1 SINHCAF MOSPD1 INVS NDC1 FAM111A RYK CCER2 NUFIP1 CEMP1 HMGB3P22 ASF1A RPS7 ZNF599 PRIM1 MRPL13 IFT80 RPS13 SNRPEP4 DNAJB6 SUZ12
POLN ZNF511 FEN1 RPL37 MCCD1 HSD17B8 FANCA PRPF39 IL17RC H2AC12 ZNF266 SH2D6 PBK TPT1P8 CD99P1 H2AZ1 MANEA SUV39H1 TP53RK SNRPCP2 RMP64 CRYGD XRCC2 ZIK1 CBFA2T2
ABHD16A RACGAP1 RPAP2 ARID4B LOC389842 FES XKRY KBTBD12 LOC284837 PLP2 ZNF614 EPB41L2 NOSIP PCDHB2 CCNA2 MYO6 MRPL30 SERPING1 RPP25L MOB1A PTRHD1 H3C1 TMA16 LOC100131785 LIFR
CCNB2 AEBP2 LOC729859 H1-4 PTTG2 THAP12 WAPL CCDC77 MEGF10 PIF1 EZR LOC646626 PKN3 GTF2H2B BLM SLC7A10 CDC25C GADD45G ZNF577 ZNF394 HAUS4 KIF2C RPA3 STON1-GTF2A1L PIBF1
RRP1B DSCC1 FGG PPP6R3 INO80C PKMYT1 C4orf46 PRIM2 RPS24 H2AC1 ZNF625 HSPA14 DHRSX KIF15 SRSF7 OIP5 LYPD6 NEK2 H1-3 RAVER2 PRKX SMPD4 TMSB15A RPS3A ZNF701
BTF3 RPS6KB1 HEXA-AS1 CAGE1 AK2 FPR3 NHLRC2 KNL1 SLC9B1 NDC80 CSNK2A1 NCAPH FANCD2 PRKAA1 IKBKB CDC45 NOC3L CCDC88C ATG10 RBMX MPPED2 TCIM UNC5CL MID1IP1 CDK2
DDX11L2 DMRT3 HMGB3P30 H4C6 ITGB6 INTS6 PTTG3P MTAP SNHG1 LOC202181 GTF2IP1 CNOT1 LSM12 NUDCD2 RPL22L1 SLCO5A1 EIF3G COA4 TPT1P9 HASPIN NUP98 NEMP2 L3HYPDH HORMAD2 C1orf50
GHRL DEPDC7 MYH7B CCDC83 DIDO1 ACP1 CMC1 LTBP1 GXYLT1 DHFR2 COL16A1 PPP4R3B SMARCAD1 PPCDC FPGT TMEM237 SPATA24 NUP153 KCNH7 NAB2 PROM2 TIMCCP1 SUV39H2 HSPBAP1 ZNF799
PDLIM1 GUCD1 RPS27L FANCG CLDN19 PRIMPOL LOC100287852 NANOGP1 RPE SYNGR1 BET1 ING1 NBR2 DELE1 SAAL1 FOLH1B PAN3 POLR1H DMRTA2 COL4A6 DTWD1 PHAF1 TTC39B LOC730268 MCM5
TRAIP MELK PPIL3 MSL2 MEX3B TOMM6 CRLS1 OTUD7B GMNN DDX55 RALBP1 WDR4 BEND3 HMGN2 SPAST MAT2A PCDHGB6 C1QB MARCHF5 RPS4Y2 SYNCRIP TRAPPC6A MCEE LOC727803 GIN1
TMPRSS5 MYBL2 SMIM7 LCNL1 SDCCAG8 MSH2 BUB1B RPF1 EXOC5 H2BC14 BAZ2B ARID2 GMCL2 ZSCAN29 MRE11 RAD54L SYNRG XRCC4 RPL35 H2BC17 BUB3 VMA21 GPRC5A SUCO SLC47A1
RPS10 COL9A3 KIF23 CTDSPL2 MTHFSD HILPDA ZNF366 CENPV CYREN PHF5A C8orf76 LOC727916 LMNB2 LOC440292 GINS4 HNRNPA1P60 GSTM5 TTPA RPS3 CDKN2C TMEM216 KIF12 FAM194C VPREB1 PACRGL
AASS RPIA ZNF14 TOP2A ZSCAN12P1 MLLT10 METTL15 H2AC7 HELLS AZU1 PAICS SEPTIN10 POLR2K CLDN6 TPT1P4 RPL23 DDAH2 NUP62 CEP20 H6PD PRELID3B RPL10A CCDC167 CCNB1 GPSM2
IPPK CPNE3 NUP35 CWF19L1 RPL14 ZKSCAN5 H4C12 OGFOD2 CYYR1 C12orf60 NUDT1 SLC16A13 RPS5 ARHGAP11B ARHGEF25 SDE2 DIAPH3 DSN1 SET LOC389831 CCAR1 H2BC18 POFUT1 VSX1 H1-6
GTF3C3 IGF2BP1 ZNF439 RIPK1 TNFSF14 LIF MRPL36 VPS54 MRPL22 TMEM68 NUP62CL SNHG8 RGL2 DUBR CHCHD5 POLR2D H2AC20 DPM1 CHRNA5 PRDX4 YBEY COBL THOC6 ZBTB14 HOPX
DLEU1 H1-2 ZNF442 OAF PTAR1 DDX60L PRTFDC1 ANKRD2 BRCA2 MRPL17 OSGIN1 PTTG1 KIFC2 AEN ENSA TEN1 EFS LBR ARHGAP19 SCYL3

Low expression (548):
LRFN5, TGFB2, FAM133A, SLC22A4, RAB14, GRM1, ALCAM, BMP2, TLCD4, GGNBP2, TAX1BP1, RRAGC, FAM120A2P, CCDC184, RASAL2, HSDL2-AS1, GLT8D2, LRRN3, PTCHD1, RBKS, FAIM2, FTCD, CLSTN1, REG3G, KCTD1,
CIDEB, MYCBP2, PARP8, HAGHL, TMCC3, DIPK1A, RFPL4B, LPIN2, MYOG, EZHIP, CTLA4, SMARCA2, KCNIP4, STEAP2, C2CD4C, PRRT4, NTRK2, KLHL13, PKNOX2, UBC, YWHAB, PSMD1, RELB, CDKL2, TNFAIP2,
STX4, FAAH, TPPP3, NECTIN1, ACOT4, EPHA2, FBXO2, RALGPS2, RIMS1, NRG2, LSAMP, EVL, DCTN1, KCNA5, AIFM2, KCNJ16, LGMN, LRRC73, TAF6, FBXO27, MLLT1, ZNF703, OCM2, KLF2, NGF,
LOC653513, RALGAPB, ATXN2, PLA2G5, B3GNT1, CELF4, ZDHHC24, WTIP, LOC728392, ABLIM1, SERHL2, SQSTM1, NLRP4, MET, IFITM10, LOC100131170, SPATA17, RIMBP3, LRATD1, VIPR1, NKD2, SOWAHA, BIN1, TTLL8, NME7,
ANKRD17, POMZP3, EFNA3, HLA-DQB2, TAOK3, ENDOD1, PRR16, BRD3OS, SHISA9, LOC613038, SYN3, CUEDC1, KIRREL3, MEF2A, SYTL2, PACS1, FZD5, CIMAP3, COQ10B, TTTY13, PDE4DIP, DOCK3, CYGB, USP51, TEX56P,
RGS4, NECTIN3, SERHL, AAGAB, LRRC4B, OR10P1, ALDH5A1, ARHGAP1, EMC3, ABCD1, SCN9A, FBXO47, NAP1L3, RAP1GAP, TCEAL3, OR51A7, LZTR1, WFDC8, PRICKLE2, ACBD4, SSTR1, TEX13B, ATP6AP2, PLPP7, ATP6AP1,
CHST1, CAPN1, ST3GAL5, DAAM1, CMIP, ERICH5, GPA33, S1PR2, CFAP184, KCNS2, RSPO3, HSBP1L1, RTN3, SLITRK1, AK8, GABRA3, EEF1A1P24, GOLGA1, PTPRT, LINC00847, ATXN1L, SGTA, LOC440934, TMEM53, GRIK5,
NAP1L2, OR2L2, SPATS2L, SCN4B, CPLANE2, SOX30, CAMK1G, SMPDL3B, PAGE4, NRG3, NAV2, FAM156A, REP15, OR5K4, TCEAL6, KIF3A, HDAC11, SYT12, ASIC2, DDX24, ZNF512B, GARNL3, CLSTN2, UBXN11, MLPH,
DMGDH, GABRA2, MTOR, CSMD1, GSTM3, NRXN3, PPM1M, ESPNL, CHRND, PCDH19, TRPC4, ASAH1, MOV10L1, SYNPO2, SCX, ARMH3, OXT, MARCHF3, DTX3, ATF5, NRXN2, KLK9, NME9, WNT3, NTRK1,
MYO9A, FAM90A1, EID1, GPI, RTN4, SRPK3, PPY2P, TUBB2A, SH3GLB1, PLK2, ICAM5, DNAH7, LINC00421, CYB5D2, OTUD5, FAM135B, UCHL1, TAOK2, SFTPD, PSORS1C1, CYP1B1-AS1, KANK3, KCNAB1, OR1F1, SLC43A1,
SKI, PYY2, NPEPPS, RASGEF1A, LETR1, MAP1A, PRPH2, PLA2G4C, KLHL4, AP2B1, POLR3B, PPL, MIER3, TRARG1, EFCAB12, MYLIP, HID1, MSL1, GPR45, ARLN, RBP4, LGI4, LANCL2, SLC41A2, CTNND2,
BAIAP3, TAC1, SLA2, JARID2, DRC2, DIS3L, HTR7, CLDN7, CDH10, FECH, CD3D, PCYOX1, CSMD3, KRTAP10-8, PCOLCE, ARPC2, LOC100130100, TTC21A, LAMB3, ARHGAP23, LOC100294033, TMEM117, ADRA1D, ATOSB, ABCA5,
ZBTB38, GALNT18, ETS2, CPNE4, NICN1, POMGNT2, RIPK2, WLS, MAP2K3, CKMT2, EIF2AK2, GPR61, NCBP3, ADGRL3, ATXN1, ADAMTS10, SLC24A2, LOC642852, SLC4A1AP, MLXIPL, PLK5, NAV3, CYP11B2, MOSMO, GPR25,
TMEM132E, DEAF1, C3orf62, COLGALT2, ADGRG3, ITFG1, STX12, CREB3L1, MDGA2, PPP6R1, VSIG8, WDR87, TBCB, CARS1, COL6A5, VDAC1, SDK1, PGAM4, VWC2, GRIN2A, CYP2S1, TMEFF2, NDUFA8, WDR44, ERICH3,
SLC22A15, TMCC1, BASP1, TNNC2, GOLGA2P11, PKIA, SGK1, STRADB, MGLL, SLC5A12, PRKAR2A, PCDH17, AKAP6, CHD5, WDR1, PACSIN1, CYB561, CCDC24, MTHFD1L, DNAH2, LSM11, SPTBN1, TMEM150C, SCIMP, SHISA4,
SLC30A10, VGLL2, VPS9D1, LOC284412, CUL9, F8A1, KLLN, NOL3, KRT86, ZFYVE19, NINJ2, NSFL1C, AGR2, SGIP1, MOAP1, WNT7A, OLFM3, TBC1D9B, PLEKHA6, CEP19, FATE1, CACNA2D3, SNPH, DPY19L2P4, CRIPAK,
STAT4, GPR3, PRRT1, KRT74, CPNE5, PER1, BICD2, DZIP3, C1orf74, S100A5, USP9X, PDK1, RRAGD, ATP2B3, DNER, CHP2, SMTNL2, ZNF575, RAB1A, MGAT4A, SYNJ2, SLX4IP, SPATA20, SERTM1, SLC60A1,
MATCAP2, GPLD1, RAB43, PPARGC1A, MAGED1, PSMC1, DHRS13, FGF7P6, MAGI1, PTPRN2, WWP1, RNF10, ZDHHC11, EPHA1, CREG2, TMEM200A, BFSP1, PWWP3B, PCDH10, SAMD12, BMAL1, LACC1, THSD7B, HOOK2, IGFBP5,
OSBPL1A, ATP6V0A1, GOT2, ACKR3, MTPN, GRB14, NCOA7, ATN1, CAMK2A, HTR7P1, IDH3A, MCRIP2, GNRHR, ROPN1L, TMEM229B, LOC339059, LOC619427, TMEM191A, CTSL, GRIK1, TOM1L2, HK1, PLA2G15, MEG3, DRC11,
SPRN, ADCY8, ATP6V0D1, ATP1A1, NLGN3, BCAM, PYGB, AP3D1, OR52B6, TMEM191C, LRRC61, PLXNB3, RPH3A, CYSRT1, SLC6A1, GSS, KLHDC1, CNTNAP1, KCNIP1, IFNLR1, EPB41L4B, CRYBA4, DMPK, OGFOD1, GRK5,
TMEM229A, TKTL2, RAMP2-AS1, ACTR3C, FLT3, ICA1, ARHGEF12, ZFYVE9, LOC100133920, EPRS1, DPP6, ATP2C1, TMEM175, FGD1, NBAS, POMT1, RAC1, NDUFV1, TSPOAP1, DENND4B, LRIT2, CT47A11, LETM2, KCND1, TCEAL2,
MYLK, PRKCB, OSTF1, PSMB11, CLEC4M, MAL2, LINC01556, PABPC1L2B, WIPF2, CHMP2B, PABPC1L2A, FBXO6, PNCK, CRTAC1, TGOLN2, CAMK1, FUCA1, PCP4, ALK, OR2L13, YY1AP1, PRSS47P, SLC2A11
